GO term: 3'-5'-DNA exonuclease activity
Species: Xenopus tropicalis
Database: Gene Ontology annotations
Description: Catalysis of the sequential cleavage of mononucleotides from a free 3' terminus of a DNA molecule.
Identifier: GO:0008296
Synonyms: 3'-5' exodeoxyribonuclease activity; 3'-5'-exodeoxyribonuclease activity
Parent terms: is a 3'-5' exonuclease activity; is a DNA exonuclease activity, producing 5'-phosphomonoesters
Child terms with annotated genes: single-stranded DNA 3'-5' DNA exonuclease activity (4); double-stranded DNA 3'-5' DNA exonuclease activity (6)
Aspect: molecular function
Evidence codes: IBA biological aspect of ancestor; IEA electronic annotation

Genes annotated directly (4):
- pold1 (polymerase (DNA directed), delta 1, catalytic subunit): enables, IBA
- trex2 (three prime repair exonuclease 2): enables, IEA; IBA
- tatdn1 (TatD DNase domain containing 1): enables, IBA
- mre11 (MRE11 homolog, double strand break repair nuclease): enables, IEA

Further genes annotated to more specific terms (9):
apex1, apex2, exd2, LOC116407079, meiob, pole, polg, rad9a, rad9b
